Organism: Mus musculus
Source: Alliance of Genome Resources disease annotations
Evidence codes: IEA electronic annotation

Associated genes (1):
- Dicer1 (dicer 1, ribonuclease type III): implicated via orthology, IEA based on DICER1 (Hsa)

Disease: multinodular goiter
A goiter characterized by a multinodular enlargement of the thyroid gland.
Identifier: DOID:0050489
Parent terms: is a nodular goiter
